Disease: Emery-Dreifuss muscular dystrophy 7, autosomal dominant
Species: Homo sapiens
Database: GenCC gene-disease validity submissions
Identifier: MONDO:0013677

Genes (1):
- TMEM43 (transmembrane protein 43): limited (autosomal dominant, Labcorp Genetics (formerly Invitae)) PMID:21391237 PMID:30311943
